msh6
Homo sapiens, Harmonizome dataset GeneRIF Biological Term Annotations

mutS homolog 6. This gene encodes a member of the DNA mismatch repair MutS family. In E. coli, the MutS protein helps in the recognition of mismatched nucleotides prior to their repair. A highly conserved region of approximately 150 aa, called the Walker-A adenine nucleotide binding motif, exists in MutS homologs. The encoded protein heterodimerizes with MSH2 to form a mismatch recognition complex that functions as a bidirectional molecular switch that exchanges ADP and ATP as DNA mismatches are bound and dissociated. Mutations in this gene may be associated with hereditary nonpolyposis colon cancer, colorectal cancer, and endometrial cancer. Transcripts variants encoding different isoforms have been described. [provided by RefSeq, Jul 2013] (NCBI Entrez Gene Database, 2956)

Set type: biological term
Association: gene-biological term associations from literature-supported statements describing functions of genes
Measurement: association by literature curation

Genes (21):
APEX1, BRAF, BRCA2, CDH13, DMPK, HPRT1, MIR1279, MIR548M, MKI67, MLH1, MSH2, MSH6, MUTYH, PAX5, PAX6, PINK1, PMS2, POLH, PTPN12, WT1, ZEB1
